Transcription factor: TET1 (tet methylcytosine dioxygenase 1)
Species: Homo sapiens
Database: ChEA3 tissue library, liver
Content: genes co-expressed with the factor in samples of this tissue

Co-expressed genes (300):
ZNF286A, TTN, NBEA, ZNF813, ZNF765, ZNF714, CRISPLD1, MAP3K1, ZNF43, RNF2, ZNF730, PTPN13, ZMYM4, ZNF608, CREB1, REST, ZNF124, OBI1, FAT3, ZNF845, FREM2, PIK3C3, ZNF525, ZNF737, COLEC12,
PCDH7, EDRF1, H2BP1, DYNC2H1, AF131215.1, FAR2, ZNF772, CCDC141, ZNF518B, LRP2, ZNF732, TIAM2, ZKSCAN2, MYO9A, LIN28B, PSPC1, KDM5B, NAALAD2, SMARCA5, CSNK2A1, SNX6P1, CTD-2331H12.8, XKR5, LIN28A, FZD3,
MYH10, ZNF154, ZNF260, LRP1B, PRTG, LCORL, LCOR, PRDM5, SPIN4, ZNF549, ZNF93, ZNF625, SOX11, SLC39A10, GAN, MGA, CCND2, TMF1, POMK, AP000304.12, KIF27, PUS7L, EPHA4, CBX5, RP11-87O11.1,
CSNK1A1, RBM12B, DHX57, STAM, ZNF322, UBE2Q2P2, CDC14A, CSNK1G1, ZNF678, CASP8AP2, MIB1, TULP4, DCP1A, CERS6, ZNF28, RCAN3, ZNF611, ZNF460, RP11-214N15.5, ZNF141, MTF2, SLF2, ZNF518A, OGFRL1, ARHGAP28,
ZNF711, FTH1P5, TUB, ERCC8, TLN2, IGF2BP1, ZNF708, CEP350, ZFP90, PHIP, RPS4XP17, TTBK2, ZNF718, DNAJB14, PARG, TAOK1, RP11-3L10.2, FAM53C, MAP9, NSD1, RP11-93M12.1, ARK2N, GUCY1A2, EEF1A1P15, BIRC6,
H2BP2, CTDSPL2, AC092573.2, SALL2, PRR4, RAB11FIP2, SCAF8, MEIS2, ZDHHC20, RPL4P3, SMIM10L2B, RP11-538P18.1, OR7E12P, GPATCH2L, RP11-15H20.8, LRRC37BP1, ZNF267, KDM3B, STXBP4, FER1L5, ZNF543, MATR3, RPL30P14, ZNF415, ZNF660,
BICD1, FOCAD, ZNF649, RPL17P25, RP11-147K6.2, RP11-126D17.1, WTIP, TSPYL3, RP11-255H23.2, PARGP1, PHACTR2, RP11-697N18.1, SUGT1, TRIM17, HMBOX1, USP34, DCP2, LRIG2, MRPS31P5, ZNF571, ATF7IP, ZNF681, POFUT3, WRN, BMS1,
ROCK1, GUSBP1, HIC2, RBM20, LRRC37A4P, MRPS31P4, CSPG4P11, RAVER2, SCN3A, CEP192, FAT2, WDFY3, ZNF629, ZNF724, ZNF883, MTRNR2L13, CLCA3P, CDR1, MARK1, PHF24, ZNF544, SMAD2, ZFAT, RP11-369G6.2, SUGT1P2,
SGO1, ZNF519, FIGNL2, RP6-29D12.3, ZNF286B, MTRNR2L10, DCAF16, KDM5A, SEPTIN7P8, ZNF551, PLEKHA8, RPS23P7, KAT6B, PPP1R12A, INPP5F, PRIM2, METTL6, CCDC183, ZCCHC7, ZNF431, STXBP5, AC009413.2, DNM1P51, ZNF626, MCPH1,
RAB40A, RPL36AP6, ZNF468, E2F5, RPS15AP9, MED13L, RP11-313E4.1, SESN3, WNT2B, ALMS1, RPL7L1, KRT18P31, METTL15, RPL7P5, HAPSTR1, PDE3A, BBX, TLK2, MFAP3, LRRC37B, FRAS1, PCDH9, G2E3, ZNF512, PRR14L,
SLIT2, DIAPH3, GDF6, SMG1P2, ZNF71, CSPG4P12, RP11-849H4.2, YEATS2, RP11-252A24.2, ZNRF2P2, PGAM1P9, RBM12, CSPG4P10, RPS4XP21, USP49, EIF4ENIF1, AC099535.4, RP11-9J18.1, ZNF430, RP11-204K16.1, ALG10, RANBP17, MTRNR2L11, EEF1A1P7, TRIL,
ZNF701, RP13-726E6.2, TTF2, KLHL11, CAND1, XKR7, EEF1A1P16, ZNF550, PABPC5, MSH6, SPSB4, DISC1, NSD3, ZNF792, ZNF426, ZNF85, BMPR1A, ZNF573, KHDRBS2, ATXN7L3B, RP11-344H11.5, C3orf38, DCTN5, CHFR, P2RY1
